RTCB
Homo sapiens, Harmonizome dataset Pathway Commons Protein-Protein Interactions

RNA 2',3'-cyclic phosphate and 5'-OH ligase.  (NCBI Entrez Gene Database, 51493)

Link: http://www.ncbi.nlm.nih.gov/gene/51493
Set type: interacting protein
Association: protein-protein associations from low-throughput or high-throughput protein-protein interaction data
Measurement: association by data aggregation

Genes (2104):
A1CF, AAK1, AAMP, AARS1, ABAT, ABCF1, ABCF3, ABT1, ACAA1, ACACA, ACAD11, ACAD9, ACADM, ACAT1, ACIN1, ACLY, ACO2, ACOT13, ACOT9, ACOX1, ACTA2, ACTB, ACTBL2, ACTC1, ACTL6A,
ACTN1, ACTN3, ACTN4, ACTR1A, ACTR2, ACTR3, ADAR, ADD1, ADD3, ADNP, AFDN, AFG2A, AFG2B, AGBL1, AGL, AGO1, AGO2, AGO3, AHCY, AHNAK, AHSA1, AICDA, AIFM1, AIMP1, AIMP2,
AKAP1, AKAP11, AKAP8, AKAP9, AKR1C1, ALB, ALDH1B1, ALDH2, ALDH3A2, ALDH6A1, ALDH9A1, ALDOA, ALDOC, ALKBH5, ALYREF, AMPD1, ANAPC1, ANAPC2, ANAPC5, ANAPC7, ANK2, ANKFY1, ANKRD30B, ANLN, ANP32A,
ANP32B, ANXA1, ANXA11, ANXA2, ANXA4, ANXA7, AP1B1, AP2A1, AP2A2, AP2B1, AP2M1, AP3B1, AP3D1, APBB1IP, APEX1, API5, APOBEC3B, APOBEC3C, AQR, ARAP1, ARCN1, ARF1, ARF4, ARF5, ARF6,
ARFGEF2, ARFIP1, ARG1, ARGLU1, ARHGAP1, ARHGEF1, ARHGEF2, ARID1A, ARL2, ARNT, ARPC2, ARPC3, ARPC4, ARRB1, ASB2, ASCC2, ASCC3, ASF1A, ASF1B, ASNS, ASPH, ATAD3A, ATG16L1, ATG2A, ATG3,
ATG4A, ATG4B, ATG7, ATIC, ATM, ATP1A1, ATP1A2, ATP2A2, ATP5F1A, ATP5F1B, ATP5F1C, ATP5F1D, ATP5MG, ATP5PB, ATP5PD, ATP5PO, ATP6V1B2, ATP6V1G2, ATR, ATRX, ATXN2L, AUH, AURKA, AURKB, AZGP1,
BABAM1, BAG2, BAG4, BAG6, BANF1, BAZ1A, BCAS2, BCKDHA, BCL2L2-PABPN1, BCL7C, BCLAF1, BEND5, BICD1, BID, BLM, BMI1, BMP2K, BMS1, BPIFC, BRD2, BRD4, BRD7, BRD8, BRIX1, BROX,
BTAF1, BUB1, BUB1B, BUB3, BUD23, BUD31, BYSL, BZW1, BZW2, C18orf32, C19orf53, C1QBP, C8orf33, CA9, CACYBP, CAD, CALD1, CALML5, CALR, CAMK2G, CAMSAP3, CAND1, CANX, CAP1, CAPG,
CAPRIN1, CAPZA1, CAPZB, CARD10, CARM1, CARS2, CAT, CAVIN1, CAVIN3, CBR3, CBS, CBX3, CCAR1, CCDC106, CCDC124, CCDC59, CCDC86, CCDC88C, CCNB1, CCNT1, CCT2, CCT3, CCT4, CCT5, CCT6A,
CCT7, CCT8, CDC16, CDC20, CDC23, CDC27, CDC42, CDC5L, CDC73, CDK1, CDK12, CDK2, CDK2AP1, CDK3, CDK4, CDK5, CDK9, CDKN2AIP, CDSN, CELF1, CELF2, CENPV, CFAP410, CFL1, CGGBP1,
CGN, CHCHD1, CHCHD2, CHD1, CHD1L, CHD3, CHD4, CHD7, CHD8, CHEK1, CHERP, CHLSN, CHM, CHTF18, CHTOP, CIRBP, CIZ1, CKAP4, CKAP5, CKB, CLASP1, CLASP2, CLCF1, CLIC1, CLIC2,
CLIC5, CLINT1, CLNS1A, CLP1, CLPB, CLTB, CLTC, CLTCL1, CMAS, CMYA5, CNBP, CNDP2, CNN1, CNN2, CNN3, CNOT1, CNOT10, CNOT12, CNOT3, CNP, COA6, COBLL1, COL17A1, COLGALT1, COMT,
COPA, COPB1, COPB2, COPE, COPG1, COPG2, COPS3, COPS5, COPS6, CORO1B, CORO1C, COXFA4, CPAP, CPNE1, CPNE3, CPOX, CPSF1, CPSF2, CPSF3, CPSF4, CPSF6, CPSF7, CPT1A, CRCP, CRKL,
CRYBG1, CRYZ, CS, CSDE1, CSE1L, CSK, CSNK1A1, CSNK2A1, CSNK2A2, CSNK2B, CSTA, CSTB, CSTF1, CSTF2, CSTF3, CTCF, CTNNA1, CTNNB1, CTNND1, CTPS1, CTSA, CTSD, CTTN, CUL1, CUL2,
CUL3, CUL4B, CUL5, CUL9, CWC15, CWC27, CWF19L1, CWF19L2, CYP2C8, CYP4Z2P, DAB2, DAGLB, DAP3, DARS1, DARS2, DAZAP1, DBR1, DCAF1, DCD, DCPH1, DCTN1, DCTN2, DCXR, DDA1, DDB1,
DDB2, DDOST, DDRGK1, DDX1, DDX17, DDX18, DDX19A, DDX19B, DDX20, DDX21, DDX23, DDX24, DDX27, DDX28, DDX39A, DDX39B, DDX3X, DDX3Y, DDX41, DDX42, DDX46, DDX47, DDX5, DDX50, DDX54,
DDX55, DDX56, DDX6, DECR1, DECR2, DENND3, DEPDC7, DGAT2L7P, DHCR24, DHRS2, DHX15, DHX16, DHX29, DHX30, DHX36, DHX37, DHX38, DHX57, DHX8, DHX9, DIAPH1, DIAPH3, DIDO1, DIMT1, DIS3,
DIS3L2, DKC1, DLAT, DLD, DLGAP4, DLST, DMAP1, DNAAF4, DNAH1, DNAJA1, DNAJA2, DNAJB1, DNAJC10, DNAJC13, DNAJC7, DNAJC9, DNM1L, DNM2, DNTTIP1, DOCK1, DOCK2, DOCK5, DOCK7, DOCK8, DOK1,
DOK7, DPF2, DPY30, DRG1, DSC2, DSG1, DSG4, DSP, DTD1, DTYMK, DUS3L, DUT, DYNC1H1, DYNC1LI1, DYNC1LI2, DYNLL1, EBNA1BP2, ECH1, ECPAS, ECT2, EDC4, EEF1A1, EEF1A1P5, EEF1A2, EEF1B2,
EEF1D, EEF1E1, EEF1G, EEF2, EEFSEC, EFTUD2, EHD1, EHD4, EHHADH, EHMT1, EIF2AK2, EIF2B2, EIF2B3, EIF2B4, EIF2D, EIF2S1, EIF2S2, EIF2S3, EIF3A, EIF3B, EIF3C, EIF3CL, EIF3D, EIF3E, EIF3F,
EIF3G, EIF3H, EIF3I, EIF3K, EIF3L, EIF3M, EIF4A1, EIF4A2, EIF4A3, EIF4B, EIF4E, EIF4EBP3, EIF4G1, EIF4G2, EIF4G3, EIF4H, EIF5, EIF5A, EIF5A2, EIF5B, EIF6, ELAVL1, ELF1, ELF2, ELP1,
EMG1, EML4, ENAH, ENO1, ENO2, EPB41, EPB41L1, EPB41L2, EPB41L3, EPB41L5, EPDR1, EPN1, EPPK1, EPRS1, EPS15, EPS8L2, ERAL1, ERCC1, ERCC6L, ERH, ERI1, ERLIN2, ESF1, ESR1, ESR2,
ESRP2, ESYT1, ESYT2, ETF1, ETFA, ETV6, EWSR1, EXOC1, EXOC2, EXOC3, EXOC4, EXOC5, EXOC7, EXOSC1, EXOSC10, EXOSC2, EXOSC3, EXOSC4, EXOSC5, EXOSC6, EXOSC7, EXOSC9, EZR, F7, F8,
FAF1, FAM120A, FAM151B, FAM91A1, FANCD2, FANCI, FAR1, FARP1, FARSB, FASN, FASTKD2, FAU, FBL, FDFT1, FEN1, FERMT1, FERMT2, FERMT3, FGFBP1, FHOD1, FIP1L1, FIS1, FKBP1A, FLCN, FLG,
FLG2, FLII, FLNA, FLNB, FLNC, FLOT1, FLOT2, FMR1, FN1, FNIP1, FNTA, FOXK1, FOXK2, FSCN1, FTO, FTSJ3, FUBP1, FUBP3, FUS, FXR1, FYCO1, FYTTD1, G3BP1, G3BP2, G6PD,
GABARAP, GABARAPL1, GABARAPL2, GALE, GANAB, GAPDH, GAR1, GARS1, GART, GATAD2A, GATAD2B, GCN1, GDI2, GEMIN2, GEMIN4, GEMIN5, GEMIN6, GFAP, GGH, GIGYF1, GLA, GLO1, GLRX3, GLUD1, GLUD2,
GM2A, GMDS, GMPPA, GMPS, GNA14, GNAI3, GNAS, GNB3, GNL2, GNL3, GOLGA3, GOLGA4, GOLGB1, GOT1, GPATCH4, GPC4, GPC6, GPI, GPKOW, GPS2, GRB2, GRB7, GRSF1, GRWD1, GSDME,
GSN, GSPT1, GSTK1, GSTO1, GSTP1, GTF2B, GTF2E1, GTF2E2, GTF2I, GTF3C1, GTF3C2, GTF3C3, GTF3C4, GTF3C5, GTPBP1, GTPBP10, GTPBP4, GUCY2F, GUF1, GULP1, GVINP1, GYG1, GYS1, H1-0, H1-1,
H1-10, H1-2, H1-3, H1-4, H1-5, H2AC1, H2AC4, H2AJ, H2AZ2, H2BC1, H2BC11, H2BC12L, H2BC13, H2BC15, H2BC21, H3-3A, H4C6, HACD3, HADH, HADHA, HADHB, HARS1, HARS2, HAT1, HAUS7,
HBA2, HBS1L, HCFC1, HCFC2, HDAC1, HDAC2, HDHD5, HDLBP, HEATR4, HEBP2, HELLS, HERC2, HEXIM1, HEXIM2, HIC2, HIP1R, HIRA, HKDC1, HLA-B, HLTF, HMGA1, HMGB1, HMGB2, HMGB3, HNF4A,
HNRNPA0, HNRNPA1, HNRNPA2B1, HNRNPA3, HNRNPAB, HNRNPC, HNRNPCL1, HNRNPD, HNRNPDL, HNRNPF, HNRNPH1, HNRNPH2, HNRNPH3, HNRNPK, HNRNPL, HNRNPLL, HNRNPM, HNRNPR, HNRNPU, HNRNPUL1, HNRNPUL2, HP1BP3, HPRT1, HPSE, HR,
HRNR, HS2ST1, HSCB, HSD17B10, HSD17B4, HSD17B8, HSDL2, HSP90AA1, HSP90AA2P, HSP90AB1, HSP90AB2P, HSP90B1, HSPA12A, HSPA1B, HSPA1L, HSPA4, HSPA4L, HSPA5, HSPA6, HSPA7, HSPA8, HSPA9, HSPB1, HSPD1, HSPE1,
HSPG2, HSPH1, HTATSF1, HUWE1, HYOU1, IARS1, IDH1, IDH2, IDI1, IFI16, IGF2BP1, IGF2BP2, IGF2BP3, IGF2R, IGHG2, IGHM, IGKV1-5, IK, ILF2, ILF3, ILK, IMP3, IMPDH2, INPP4B, INTS1,
INTS12, INTS13, INTS3, INTS6, INTS8, IPO4, IPO5, IPO7, IPO9, IQCB1, IQGAP1, IQGAP2, IQSEC1, IRGQ, IRS4, ISG20L2, ISY1, ITCH, ITGA4, ITGA5, ITGAV, ITGB1, ITPK1, JUP, KANK2,
KANSL1, KARS1, KATNAL2, KBTBD6, KCNAB1, KCNAB2, KCNH2, KCTD12, KDM1A, KEAP1, KHDRBS1, KHSRP, KIDINS220, KIF11, KIF21A, KIF27, KIF2A, KIF2C, KIF4A, KIFBP, KIFC1, KLF16, KLHL12, KMT2D, KNL1,
KPNA1, KPNA2, KPNB1, KRI1, KRT1, KRT10, KRT13, KRT14, KRT16, KRT17, KRT18, KRT19, KRT2, KRT24, KRT27, KRT3, KRT31, KRT33B, KRT35, KRT4, KRT5, KRT6A, KRT6B, KRT6C, KRT71,
KRT75, KRT76, KRT77, KRT78, KRT8, KRT80, KRT82, KRT85, KRT9, KTI12, KYAT3, KYNU, LAD1, LAMA5, LANCL1, LARP1, LARP1B, LARP4, LARP4B, LARS1, LAS1L, LASP1, LCP1, LDHA, LDHB,
LDLRAP1, LENG9, LETM2, LGALS1, LGALS3BP, LGALS7B, LGMN, LIG3, LIMS1, LIN28B, LIN7A, LIN7C, LLGL1, LMNA, LMO7, LONP1, LRBA, LRPPRC, LRRC1, LRRC15, LRRC40, LRRC47, LRRC59, LRRFIP1, LRWD1,
LSG1, LSM1, LSM12, LSM14A, LSM14B, LSM2, LSM3, LSM4, LSM6, LSM7, LTV1, LUC7L, LUC7L2, LUC7L3, LYAR, LYZ, MACF1, MAD1L1, MAGED2, MAGEE2, MAGT1, MAMDC2, MAP1A, MAP1B, MAP1LC3A,
MAP1LC3B, MAP1S, MAP2, MAP2K2, MAP2K3, MAP2K4, MAP2K7, MAP4, MAP4K4, MAP7, MAP7D1, MAPRE1, MARCKS, MARCKSL1, MARK2, MARS1, MAT2A, MATR3, MBD3, MCCC2, MCM2, MCM3, MCM4, MCM5, MCM6,
MDH2, MDM2, MDN1, ME2, MED1, MED12, MED12L, MED13, MED14, MED16, MED17, MED23, MED24, MED27, MED4, MELK, METTL1, METTL13, METTL16, MGME1, MICU1, MICU2, MIDEAS, MIF, MLH1,
MLKL, MMP2, MOGS, MORF4L1, MORF4L2, MOV10, MPG, MPHOSPH10, MPO, MPP1, MPP2, MRE11, MRM1, MRPL11, MRPL12, MRPL13, MRPL15, MRPL16, MRPL17, MRPL18, MRPL22, MRPL40, MRPL41, MRPL44, MRPL45,
MRPL48, MRPL9, MRPS11, MRPS12, MRPS14, MRPS15, MRPS16, MRPS17, MRPS18B, MRPS18C, MRPS2, MRPS21, MRPS22, MRPS23, MRPS26, MRPS27, MRPS28, MRPS31, MRPS34, MRPS35, MRPS5, MRPS6, MRPS7, MRPS9, MRTO4,
MSH2, MSH3, MSH6, MSI2, MSN, MTA2, MTA3, MTAP, MTDH, MTFMT, MTHFD1, MTHFD1L, MTPN, MTREX, MVP, MYBBP1A, MYCBP2, MYH10, MYH9, MYL12A, MYL12B, MYL4, MYL6, MYLK2, MYO15B,
MYO1B, MYO1C, MYO3B, NAA15, NAA38, NACA, NACC1, NAP1L1, NAP1L4, NAPA, NAPG, NARS1, NARS2, NASP, NAT10, NBN, NBPF8, NBR1, NCAPD2, NCAPD3, NCAPG, NCAPH, NCBP1, NCOA3, NCOA5,
NCOA7, NCOR1, NCOR2, NDC80, NDUFA2, NDUFA5, NDUFA9, NDUFS3, NDUFV2, NECAP2, NEDD4, NEDD8, NEFH, NEK1, NEK9, NELFA, NELFB, NELFCD, NELFE, NF1, NFATC2IP, NFIC, NFKB1, NFKB2, NHERF1,
NHP2, NIBAN2, NIF3L1, NIP7, NIPBL, NIPSNAP1, NIPSNAP2, NISCH, NKRF, NME1, NME2, NME4, NMT1, NOA1, NOB1, NOC2L, NOC3L, NOC4L, NOLC1, NOM1, NONO, NOP14, NOP16, NOP2, NOP53,
NOP56, NOP58, NOP9, NPEPPS, NPLOC4, NPM1, NQO2, NR2C2, NR2F2, NR2F6, NRF1, NRG1, NRIP1, NSDHL, NSF, NSMAF, NSRP1, NSUN2, NSUN4, NSUN5, NT5DC2, NUCLEOLIN, NUDC, NUDT1, NUDT16,
NUDT16L1, NUDT21, NUF2, NUFIP2, NUMA1, NUP107, NUP153, NUP155, NUP205, NUP210, NUP214, NUP37, NUP88, NUP93, NUSAP1, NXF1, OAT, OBSL1, OLA1, OPA1, ORC2, ORC3, OTUB1, OXSR1, P4HB,
PA2G4, PABPC1, PABPC1L, PABPC3, PABPC4, PABPC5, PABPN1, PACS1, PAFAH1B2, PAICS, PAIP2, PAK1, PAK4, PALM2AKAP2, PARP1, PARP2, PARP4, PARVA, PARVB, PATL1, PATZ1, PAXIP1, PBRM1, PBXIP1, PCBD1,
PCBP1, PCBP2, PCBP3, PCF11, PCID2, PCK2, PCMT1, PCNA, PCNT, PDAP1, PDCD10, PDCD5, PDCD6, PDCD6IP, PDE4DIP, PDF, PDHB, PDIA3, PDIA4, PDIA5, PDIA6, PDLIM5, PDLIM7, PDXK, PEBP1,
PECR, PEF1, PEG10, PEG3, PELO, PELP1, PES1, PFKL, PFKM, PFKP, PFN1, PFN2, PGAM2, PGAM5, PGD, PGGT1B, PGK1, PGM2, PHB1, PHB2, PHF5A, PHGDH, PI4KA, PICALM, PIK3CA,
PIK3CB, PIK3R1, PIK3R2, PIK3R3, PIK3R4, PIP, PIP4K2A, PKLR, PKM, PKN2, PKP1, PKP2, PKP3, PLCB3, PLCD3, PLEC, PLK1, PLOD1, PLOD3, PLRG1, PLS3, PNKP, PNN, PNO1, PNPLA6,
POF1B, POFUT2, POGZ, POLB, POLD1, POLD2, POLD3, POLDIP2, POLDIP3, POLE, POLG, POLG2, POLR1A, POLR1C, POLR1D, POLR1G, POLR2A, POLR2B, POLR2C, POLR2D, POLR2E, POLR2H, POLR2I, POLR3A, POLR3B,
POLR3C, POLR3D, POLR3E, POLR3F, POLR3H, POLRMT, POP1, POP4, POP5, PPA1, PPFIA1, PPIA, PPID, PPIG, PPIL4, PPM1D, PPP1CA, PPP1CB, PPP1CC, PPP1R10, PPP2CA, PPP2R1A, PPP2R1B, PPP2R2B, PPP2R2D,
PPP3CB, PRCC, PRDX1, PRDX2, PRDX3, PRDX4, PRDX6, PREPL, PRH2, PRKAA1, PRKAG1, PRKAR1A, PRKAR1B, PRKAR2A, PRKCB, PRKCI, PRKCZ, PRKDC, PRKRA, PRMT1, PRMT5, PRORP, PROSER2, PRP4K, PRPF19,
PRPF3, PRPF31, PRPF38B, PRPF39, PRPF4, PRPF40A, PRPF6, PRPF8, PRPH, PRPS2, PRRC2A, PRRC2C, PRXL2A, PSMA2, PSMA5, PSMA6, PSMA7, PSMB1, PSMB2, PSMB3, PSMB5, PSMC1, PSMC2, PSMC3, PSMC4,
PSMC5, PSMC6, PSMD1, PSMD11, PSMD12, PSMD13, PSMD2, PSMD3, PSMD6, PSME3, PSMG1, PSMG2, PSPC1, PSTPIP2, PTBP1, PTBP2, PTBP3, PTCD1, PTCD3, PTGES3, PTRH2, PUF60, PUM1, PUM2, PUM3,
PURA, PUS1, PUS7, PUS7L, PWP1, PYCR3, PYGB, PYGL, QARS, QKI, QPCT, RAB10, RAB11B, RAB11FIP5, RAB15, RAB1A, RAB33B, RAB35, RAB39A, RAB3GAP2, RAB5C, RAB7A, RAC1, RACGAP1, RACK1,
RAD18, RAD21, RAD50, RAE1, RALY, RAMAC, RAN, RANBP2, RANBP6, RANGAP1, RAP1B, RAP2B, RAP2C, RARS1, RARS2, RASAL3, RASSF1, RASSF5, RAVER1, RBBP4, RBBP5, RBBP6, RBBP7, RBM10, RBM12,
RBM12B, RBM14, RBM15, RBM15B, RBM17, RBM19, RBM22, RBM25, RBM26, RBM27, RBM28, RBM3, RBM34, RBM39, RBM4, RBM42, RBM43, RBM45, RBM47, RBM4B, RBM7, RBMX, RBMXL2, RCBTB1, RCC1,
RCC2, RCN2, RCOR1, RDX, RECQL, RFC1, RFC2, RFC3, RFC4, RFC5, RFX1, RFX5, RIF1, RING1, RIOK1, RMDN3, RNASEH1, RNF130, RNF17, RNF2, RNF32-DT, RNH1, RNMT, RNPS1, RO60,
ROCK2, RPA1, RPA2, RPA3, RPF2, RPL10, RPL10A, RPL10L, RPL11, RPL12, RPL13, RPL13A, RPL13AP3, RPL14, RPL15, RPL17, RPL18, RPL18A, RPL19, RPL21, RPL22, RPL23, RPL23A, RPL24, RPL26,
RPL26L1, RPL27, RPL27A, RPL28, RPL29, RPL3, RPL30, RPL31, RPL32, RPL34, RPL35, RPL35A, RPL36, RPL36A, RPL36AL, RPL37, RPL37A, RPL38, RPL3L, RPL4, RPL5, RPL6, RPL7, RPL7A, RPL7L1,
RPL8, RPLP0, RPLP1, RPLP2, RPN1, RPP30, RPP38, RPS10, RPS11, RPS12, RPS13, RPS14, RPS15, RPS15A, RPS16, RPS17, RPS18, RPS19, RPS19BP1, RPS2, RPS20, RPS21, RPS23, RPS24, RPS25,
RPS26, RPS27, RPS27L, RPS28, RPS29, RPS3, RPS3A, RPS4X, RPS4Y1, RPS4Y2, RPS5, RPS6, RPS6KA4, RPS6KB2, RPS7, RPS8, RPS9, RPSA, RPTN, RPUSD2, RRBP1, RRP1, RRP12, RRS1, RSL1D1,
RSU1, RTCA, RTRAF, RUVBL1, RUVBL2, RXRB, S100A10, S100A11, S100A16, S100A8, S100A9, SAFB, SAFB2, SAMHD1, SAR1A, SARS1, SARS2, SART1, SART3, SCAF11, SCAF4, SCAF8, SCN1A, SCRIB, SCYL2,
SDAD1, SDHA, SDHB, SEC22B, SEC23A, SEC23B, SEC24A, SEC24B, SEC24C, SEC31B, SEC61A1, SEC61B, SEH1L, SENP3, SEPTIN2, SEPTIN7, SEPTIN9, SERBP1, SERPINB13, SERPINB2, SERPINB3, SERPINB4, SERPINH1, SET, SETX,
SF1, SF3A1, SF3A2, SF3A3, SF3B1, SF3B2, SF3B3, SF3B4, SF3B5, SFI1, SFN, SFPQ, SGPL1, SHC1, SHMT1, SHMT2, SHOC2, SHROOM3, SIN3A, SIPA1, SIPA1L2, SIRT7, SKIC3, SKIC8, SLC16A1,
SLC1A3, SLC25A1, SLC25A13, SLC25A3, SLC25A4, SLC25A5, SLC25A6, SLC27A2, SLC3A2, SLC7A6, SLIRP, SLK, SLTM, SLX9, SMAD6, SMAP2, SMARCA2, SMARCA4, SMARCA5, SMARCAD1, SMARCAL1, SMARCB1, SMARCC1, SMARCC2, SMARCD1,
SMARCE1, SMC1A, SMC2, SMC3, SMC4, SMCHD1, SMN2, SMTN, SMU1, SMURF2, SNAP23, SNAPC4, SND1, SNRNP200, SNRNP27, SNRNP40, SNRNP70, SNRPA, SNRPA1, SNRPB, SNRPB2, SNRPC, SNRPD1, SNRPD2, SNRPD3,
SNRPE, SNRPF, SNRPG, SNU13, SNUPN, SNW1, SNX12, SNX2, SOX15, SPATS2L, SPEN, SPRR1B, SPTAN1, SPTBN1, SQSTM1, SREK1, SRI, SRP14, SRP19, SRP54, SRP68, SRP72, SRP9, SRPRA, SRPRB,
SRPX, SRRM1, SRRM2, SRRT, SRSF1, SRSF10, SRSF11, SRSF2, SRSF3, SRSF4, SRSF5, SRSF6, SRSF7, SRSF9, SSB, SSBP1, SSR1, SSR4, SSUH2, ST13, STAB1, STAG1, STAG2, STAT3, STAU1,
STBD1, STIP1, STK24, STK3, STK4, STOM, STON2, STRAP, STRBP, STX4, STXBP3, SUB1, SUGT1, SUMO1, SUMO4, SUPT16H, SUPT4H1, SUPT5H, SUPV3L1, SYMPK, SYNCRIP, SYNE1, SYNGAP1, TAF12, TAF15,
TAF5L, TAF9, TAGLN2, TANC2, TAOK1, TARDBP, TARS1, TARS2, TBC1D15, TBC1D2B, TBL1XR1, TBL2, TCEAL1, TCOF1, TCP1, TDRD5, TECR, TEFM, TENM3, TEX10, TF, TFAM, TFB2M, TFG, TFPI,
TFRC, TGM1, TGM2, TGM3, THAP1, THBS1, THOC1, THOC2, THOC6, THRAP3, THUMPD1, TIA1, TIAL1, TICAM2, TIMM44, TIMM50, TJP1, TJP2, TK1, TKT, TLN1, TLN2, TMC1, TMED1, TMED10,
TMED2, TMED7, TMED9, TMEM109, TMEM160, TMEM214, TMOD3, TMPO, TMX1, TNFAIP2, TNPO1, TNPO2, TNRC6B, TOE1, TOGARAM1, TOP1, TOX4, TP53, TP73, TPI1, TPM1, TPM3, TPR, TPX2, TRA2A,
TRA2B, TRAP1, TRIM11, TRIM21, TRIM24, TRIM25, TRIM28, TRIM29, TRIM41, TRIM45, TRIM56, TRIP12, TRIP13, TRMT10C, TRMT112, TRMT1L, TRMT2A, TRMT6, TRMT61A, TRMT61B, TRRAP, TRUB1, TSG101, TSLIG2, TSLIG3A,
TSLIG3B, TSLIG3C, TSN, TSR1, TSR2, TTBK2, TTC9C, TTK, TTLL12, TTN, TUBA1A, TUBA1B, TUBA1C, TUBA3C, TUBA3E, TUBA4A, TUBB, TUBB1, TUBB2A, TUBB3, TUBB4B, TUBB6, TUBG1, TUBGCP2, TUBGCP3,
TUBGCP4, TUFM, TUT4, TWF1, TXN, U2AF1, U2AF2, U2SURP, UBA5, UBA52, UBAP2L, UBB, UBC, UBE2L3, UBE2M, UBE2N, UBE2O, UBE2Q1, UBE2S, UBL4A, UBN1, UBR4, UBR5, UCHL5, UFL1,
UGDH, UHRF1, UMPS, UNC45A, UNC80, UPF1, UPF2, USO1, USP10, USP11, USP15, USP24, USP34, USP39, USP48, USP7, USP9X, UTP14A, UTP23, UTP3, VAPA, VARS2, VASP, VCL, VCP,
VDAC2, VIM, VPS26A, VPS28, VPS33A, VPS33B, VPS35, VPS36, VPS45, VPS51, VRK1, VSIG8, VTN, WAPL, WBP2, WDFY3, WDR1, WDR11, WDR18, WDR33, WDR45B, WDR48, WDR5, WDR6, WDR62,
WDR77, WIZ, WRNIP1, WWP1, WWP2, XAB2, XPNPEP3, XPO1, XPO5, XPO6, XRCC1, XRCC5, XRCC6, XRN2, YAE1, YARS2, YBEY, YBX1, YBX3, YEATS4, YES1, YLPM1, YTHDC2, YTHDF1, YTHDF2,
YTHDF3, YWHAB, YWHAE, YWHAG, YWHAH, YWHAQ, YWHAZ, YY1, ZBTB7C, ZC2HC1A, ZC3H11A, ZC3H15, ZC3H4, ZC3HAV1, ZC3HAV1L, ZC3HC1, ZCCHC3, ZCCHC8, ZFP91, ZFR, ZNF207, ZNF326, ZNF510, ZNF638, ZNF787,
ZNFX1, ZRANB2, ZW10, ZYX
